Compound: Diacetylmorphine
Species: Homo sapiens
Database: DSigDB
Evidence: text mining of abstracts

Genes named with it (31):
- ACHE (acetylcholinesterase (Yt blood group)): PMID 24019820, 24595354, 22342742, 21352527, 24712383, 24721027
- ATP8A2 (ATPase phospholipid transporting 8A2): PMID 24238724, 22248916, 20600547, 23537799, 24523763, 24158495
- BDNF-AS (BDNF antisense RNA): PMID 21890593, 24810885, 24798661, 22339949, 22856871, 21458533
- BORA (BORA aurora kinase A activator): PMID 21995515, 22605533, 24250896, 21412373, 22398980, 24815969
- CASP3 (caspase 3): PMID 20856040, 20973789, 21856377, 24911336, 22210043, 23319379
- CD4 (CD4 molecule): PMID 21962911, 21725250, 21735315, 24746376, 24379262, 22574554
- CDT1 (chromatin licensing and DNA replication factor 1): PMID 24705903, 24705903, 20201854, 23216174, 21790905, 24892317
- CNR1 (cannabinoid receptor 1): PMID 18955347, 21937688, 20010914, 20010914, 23829366
- COMMD3 (COMM domain containing 3): PMID 22873189, 22424799, 21819795, 24695018, 23739025
- CYP2C8 (cytochrome P450 family 2 subfamily C member 8): PMID 20335142, 24956251, 24016178, 24523763, 21790905, 24896259
- CYREN (cell cycle regulator of NHEJ): PMID 20433227, 20851718, 19683582, 21717780, 22178355, 22577422
- DNASE1L3 (deoxyribonuclease 1L3): PMID 23472794, 20331880, 21094585, 22520690, 23542091, 24465720
- GPX1 (glutathione peroxidase 1): PMID 23611729, 24024663, 20180043, 22210043, 20709470, 24250517
- GRIA1 (glutamate ionotropic receptor AMPA type subunit 1): PMID 21126734, 24201449, 24201449, 21848865, 21848865
- HBB (hemoglobin subunit beta): PMID 20602125, 20602125, 25023087, 21757944, 21812214, 20113186
- HTT (huntingtin): PMID 22335891, 22383888, 23518607, 23518607, 23518607, 21205279
- IGFBP1 (insulin like growth factor binding protein 1): PMID 23229003, 24430509, 24430509, 20822969, 20822969
- INS (insulin): PMID 21812214, 23455213, 20822969, 20113472, 21907308, 22848202
- MTR (5-methyltetrahydrofolate-homocysteine methyltransferase): PMID 22681459, 23330593, 24250873, 19697163, 23237227, 24901864
- NONO (non-POU domain containing octamer binding): PMID 23406607, 22356621, 22356621, 21575018, 20459597, 23042266
- OPRK1 (opioid receptor kappa 1): PMID 20352414, 24765257, 22709632, 24274990, 24274990, 21807019
- OPRM1 (opioid receptor mu 1): PMID 21656686, 24333843, 22420604, 22420604, 22790874, 24765257
- PDYN (prodynorphin): PMID 24231353, 24231353, 24305833, 20201854, 22709632, 21382455
- PLXNA3 (plexin A3): PMID 23965708, 23292631, 21769054, 24886026, 24443143, 22943835
- POMC (proopiomelanocortin): PMID 22286020, 23422375, 23337531, 24314348, 24161666, 24786196
- PR@: PMID 21376275, 23873979, 20838366, 23109701, 21868170
- SLC6A3 (solute carrier family 6 member 3): PMID 20869972, 23715641, 22335891, 20655488, 23732339, 23732339
- SLC7A1 (solute carrier family 7 member 1): PMID 24024663, 20180043, 22210043, 24250517, 24266685
- TACR2 (tachykinin receptor 2): PMID 21613340, 20218801, 20218801, 22591369, 22591369, 22591368
- TRAPPC9 (trafficking protein particle complex subunit 9): PMID 24492857, 23903758, 22136431, 23456860, 22874716, 22874716
- WASF2 (WASP family member 2): PMID 23314220, 24250896, 24100198, 20828951, 22284072, 24624211
